Compound: Phortisolone
Species: Homo sapiens
Database: DSigDB
Evidence: approved drug, PubChem bioassay activity

Targets (1):
- NR3C1 (nuclear receptor subfamily 3 group C member 1)
